GO term: respiratory chain complex IV assembly
Species: Candida parapsilosis CDC317
Database: Gene Ontology annotations
Description: The aggregation, arrangement and bonding together of a set of components to form respiratory chain complex IV (also known as cytochrome c oxidase), the terminal member of the respiratory chain of the mitochondrion and some aerobic bacteria. Cytochrome c oxidases are multi-subunit enzymes containing from 13 subunits in the mammalian mitochondrial form to 3-4 subunits in the bacterial forms.
Identifier: GO:0008535
Synonyms: cytochrome c oxidase complex assembly
Parent terms: is a cytochrome complex assembly
Child terms with annotated genes: mitochondrial respiratory chain complex IV assembly (3)
Aspect: biological process
Evidence codes: IEA electronic annotation

Genes annotated directly (1):
- SCO1 (Cu-binding protein): acts upstream of or within, IEA

Further genes annotated to more specific terms (3):
CPAR2_502520, CPAR2_601990, CPAR2_103040
